Occult Hepatitis B
Homo sapiens, Harmonizome dataset DisGeNET Gene-Disease Associations

Link: https://www.disgenet.org/browser/0/1/0/C4523989
Set type: disease
Association: gene-disease associations curated from genetic association studies
Measurement: genetic association by data aggregation from genome-wide association and other genetic association studies

Genes (14):
- AGRP (agouti related neuropeptide)
- CXCL8 (C-X-C motif chemokine ligand 8)
- CTNNB1 (catenin beta 1)
- IFNA13 (interferon alpha 13)
- CBLIF (cobalamin binding intrinsic factor)
- GPT (glutamic--pyruvic transaminase)
- IL15 (interleukin 15)
- VTN (vitronectin)
- TP53 (tumor protein p53)
- IFNG (interferon gamma)
- SLC17A5 (solute carrier family 17 member 5)
- CDSN (corneodesmosin)
- IFNA1 (interferon alpha 1)
- ARTN (artemin)
